PMC3806867-pone.0077232.s004.xlsx-VENNTURE Gene List DOWN-1
Homo sapiens, Enrichr library Rummagene signatures

Study: PMC3806867
Set type: gene sets mined from supplementary tables of open-access papers
Resource: https://rummagene.com/

Labelled down (198):
ABCC10, ABCC3, ACCS, ACTR1B, ACY1, ADCK2, ADM2, AKR1A1, ARF3, ASS1, ATRAID, BBLN, BCKDHA, BMP1, CAPNS1, CARD19, CBS, CD82, CD99, CDH3, CDIPT, CERCAM, CLSTN1, COL18A1, COPE,
COQ8B, CORO1B, CPZ, CRELD1, CTDSP1, CTSB, CTSF, CTXN1, CYB561D1, DDIT4, DDR1, DNASE1L1, EDEM2, EFHD1, EPHA1, ERBB2, ESYT1, FAAP100, FAAP20, FAM131A, FAM234A, FAM3A, FBXO2, FGFR3, FIBP,
FLOT1, FSTL3, G6PD, GAA, GLB1, GPAA1, GPX4, GSN, GSTK1, H1-10, HEG1, HELZ2, HLA-DMA, HSD17B8, IDH2, IFI27, IFI27L1, IFI27L2, IFITM2, IFITM3, INPPL1, IRF2BPL, ITM2C, JUP, KIFC2,
KLHDC9, KLHL35, LAMA5, LAMB2, LAMP1, LCN2, LLGL1, LPAR2, LRP10, LTBR, MAGED1, MAP3K11, MAPK3, MAPK8IP3, MCRIP1, MDK, METRNL, MUC1, MVP, MX1, MX2, MXRA7, MXRA8, MYADM, NAT14,
NCSTN, NLGN2, NME3, NMRAL1, NR1H2, NT5C, NUCB1, NUPR1, OS9, P2RX4, P4HTM, PCBP4, PGAP6, PGLS, PHGDH, PIEZO1, PIGO, PIGQ, PLD3, PLXNA1, PLXNB1, PNKP, PNPLA2, PNPLA6, PPOX,
PPP1R13L, PPP1R35, PPP2R5B, PRDX5, PROM2, PTPRF, PWWP2B, PYCARD, QSOX1, RABAC1, RAD23A, REX1BD, RFNG, RHBDD2, S100A11, S100A4, SACK1H, SCAP, SDF4, SEMA3F, SEMA4B, SEZ6L2, SH3BGRL3, SH3GLB2, SHISA5,
SIDT2, SLC20A2, SLC27A1, SLC2A1, SLC41A3, SLC44A2, SLC50A1, SLC75A1, SNX17, SPINT1, SRC, SSBP4, STXBP2, SUMF2, SUN2, SYNGR1, TADA3, TAPBP, TCIRG1, THEM6, TIMP2, TM7SF2, TMC6, TMEM120A, TMEM134,
TMEM219, TMEM42, TNFAIP1, TNFRSF1A, TPP1, TRAPPC6A, TRPM4, TSC22D3, TSPAN31, TSPAN9, TSTD1, TTYH3, UBA1, UBE2L6, VAMP2, VPS9D1, WDR13, WDR45, WFS1, XYLT2, ZFPL1, ZFPM1, ZNF696
